Organism: Homo sapiens
Source: Enrichr library DisGeNET
Set type: genes associated with a disease
Resource: https://www.disgenet.org

Genes (9):
- AHR (aryl hydrocarbon receptor)
- ATF6 (activating transcription factor 6)
- BLOC1S6 (biogenesis of lysosomal organelles complex 1 subunit 6)
- CASK (calcium/calmodulin dependent serine protein kinase)
- FRMD7 (FERM domain containing 7)
- GJC2 (gap junction protein gamma 2)
- GPR143 (G protein-coupled receptor 143)
- PAX6 (paired box 6)
- TULP1 (TUB like protein 1)

Gene list: Congenital nystagmus
